Organism: Homo sapiens
Source: GenCC gene-disease validity submissions

Genes (1):
- ITGA8 (integrin subunit alpha 8): moderate (autosomal recessive, Ambry Genetics); strong (autosomal recessive, Labcorp Genetics (formerly Invitae)) PMID:140625 PMID:212630; strong (autosomal recessive, G2P); strong (autosomal recessive, PanelApp Australia) PMID:24439109

Disease: renal hypodysplasia/aplasia 1
Identifier: MONDO:0024519
